GO term: detection of UV
Species: Escherichia coli K-12
Database: Gene Ontology annotations
Description: The series of events in which an ultraviolet radiation (UV light) stimulus is received and converted into a molecular signal. Ultraviolet radiation is electromagnetic radiation with a wavelength in the range of 10 to 380 nanometers.
Identifier: GO:0009589
Synonyms: detection of ultraviolet light stimulus; detection of ultraviolet radiation stimulus; detection of UV light stimulus; detection of UV radiation stimulus
Parent terms: is a response to UV; is a detection of light stimulus
Aspect: biological process
Evidence codes: NAS non-traceable author statement

Genes annotated directly (2):
- thiI (tRNA uridine 4-sulfurtransferase): involved in, NAS PMID:10753862
- iscS (cysteine desulfurase IscS): involved in, NAS PMID:10753862

Complexes and other annotated entities (1):
- iscS-thiI sulfurtransferase complex: involved in, NAS PMID:10753862
